Organism: Candida tropicalis MYA-3404
Source: Gene Ontology annotations
Aspect: biological process
Evidence codes: IEA electronic annotation

Genes annotated directly (2):
- CTRG_00874 (peptide transporter PTR2): acts upstream of or within, IEA
- CTRG_06212 (peptide transporter PTR2): acts upstream of or within, IEA

Further genes annotated to more specific terms (1):
CTRG_01908

GO term: dipeptide transport
The directed movement of a dipeptide, a combination of two amino acids by means of a peptide (-CO-NH-) link, into, out of or within a cell, or between cells, by means of some agent such as a transporter or pore.
Identifier: GO:0042938
Parent terms: is a oligopeptide transport
Child terms with annotated genes: dipeptide transmembrane transport (1)
